Organism: Candida albicans SC5314
Source: Gene Ontology annotations
Aspect: molecular function
Evidence codes: IBA biological aspect of ancestor

Genes annotated directly (1):
- CAALFM_C501230CA: enables, IBA

GO term: glucose-6-phosphate 1-epimerase activity
Catalysis of the reaction: alpha-D-glucose 6-phosphate = beta-D-glucose 6-phosphate.
Identifier: GO:0047938
Synonyms: glucose-6 phosphate 1-epimerase activity
Parent terms: is a racemase and epimerase activity, acting on carbohydrates and derivatives
